Organism: Homo sapiens
Source: Gene Ontology annotations
Aspect: biological process
Evidence codes: IEA electronic annotation

Genes annotated directly (1):
- KCNQ1 (potassium voltage-gated channel subfamily Q member 1): involved in, IEA

Further genes annotated to more specific terms (1):
NPHP3

GO term: stomach development
The process whose specific outcome is the progression of the stomach over time, from its formation to the mature structure. The stomach is an expanded region of the vertebrate alimentary tract that serves as a food storage compartment and digestive organ.
Identifier: GO:0062094
Parent terms: is a animal gross anatomical part developmental process; part of digestive tract development
Child terms with annotated genes: determination of stomach left/right asymmetry (1)
